ABplapappppa
Caenorhabditis elegans, WormBase anatomy annotations

embryonic cell

Identifier: WBbt:0006457
Parent terms: is a embryonic cell

Genes expressed here (4):
- egl-18 (Putative transcription factor egl-18): WBPaper00004833
- ten-1 (EGF-like domain-containing protein;Teneurin-1;Tox-GHH domain-containing protein): WBPaper00025239
- hcp-3 (Histone H3-like centromeric protein hcp-3): uncertain, WBPaper00005281
- elt-6 (Transcription factor elt-6): WBPaper00004833
